IRX5 (iroquois homeobox 5)
Homo sapiens, ChEA3 tissue library, prostate

Content: genes co-expressed with the factor in samples of this tissue

Co-expressed genes (300):
IRX3, IQSEC2, AF277315.13, ALDH3A2, SSX9P, CDKN1B, GUCY2D, CSRNP2, RP11-402P6.15, SLITRK6, CTAG1B, SSX6P, CTAG2, APLN, RP11-1E11.1, ABRACL, SSX2, PRSS41, MAGEC2, CTAG1A, DDX43P3, SSX2B, AC010091.1, HSPB1, RP13-16H11.9,
RTN4RL1, CCND1, MLLT10P1, CITED2, MAGEL2, PAPSS1, BBC3, CGB2, SRRM3, CILP2, MAGEA4, CLRN3, TM4SF5, AC255093.1, VIL1, RP4-725G10.4, RP3-422G23.4, SSX3, FAM111B, CGN, ZNF729, MAGEB2, YBX2, GRIN2D, PEG10,
TMT1A, PON1, SMC1B, OR8A1, TPTE, KRAS, MLLT10P2, BMP6P1, VN1R87P, GRM8, GFY, HNRNPA1, IGLVI-56, JPH3, CYP51A1, RGS2, SPATA2L, AF146191.6, CTD-3187F8.6, DPPA5, GPR37, FEM1AP1, AC104073.1, PCDH20, SHISA8,
PXMP2, SMPDL3A, NKX2-5, IGLVV-58, RP11-344E13.1, ARID3C, KNOP1P5, DPEP3, GABRB1, ZNF98, SLC47A1P1, AC005307.3, CCKBR, AC255093.2, PCDHB8, CASKIN1, SPDYC, DAZAP2, TOMM20, CRLF1, KIFAP3, PLEKHF2, ZNF595, RPS2, RALGPS2,
HMGCR, RHBDL1, RP1-142F18.2, RP11-206L10.17, RP11-763B22.7, H1-10, DBX2, SLC25A15P4, IDI1, PTH2, NXF2, VWA5B2, ZBTB41, SCYL2, HMOX2, EPHA3, ZNF723, CNST, NUP133, YOD1, RP11-551L14.7, NUCKS1, VN1R110P, ZNF92, CERS1,
ZNF676, RP11-111F5.2, UNC119B, RP11-1217F2.22, UBL3, SLAIN1, GON4L, RBM22P3, OR8Q1P, PPY2P, HNF4G, AP000445.1, DOK6, CDKN2D, RP11-561N12.2, RNASEH1P1, HBE1, PRSS21, REPS1, IGHV7-81, HMGCS1, CTXN1, RP11-187C18.3, ANKRD26P1, CBX5,
ELOVL6, LEMD3, ATP6V1A, POU3F2, RADX, HMCES, PCDHB2, DCAF12L2, PCDH19, PACSIN1, PTMAP5, MFSD6L, ZNF725P, IGLVIV-59, STUB1, C2CD5, IRF2BP1, SPINK1, ACBD5, SGCZ, CR769776.3, DUSP8, CHMP2B, TOX3, DUX4L35,
POU4F2, RNF225, CGB1, FOXD4, RP11-407N17.3, FAM20B, ZUP1, VCX3A, OVOL2, ZNF849P, TBC1D3JP, MMUT, FEM1AP2, NHSL1, MAPK8IP2, RIBC2, ENTREP2, PBLD, LL22NC03-30E12.13, TCF15, RRAGD, GUCY1A2, RP11-746P2.3, RP11-22B23.1, MZT1,
ASB9, LL0YNC03-29C1.1, CH507-210P18.3, SOWAHB, VN1R85P, POGK, RBMXP2, MEIOB, ATXN7L3B, TMBIM6, TMT1B, NEMP1, KCMF1, AC114776.1, CDK2AP2P3, ADSS1, CYP2C8, TNK1, ZNF492, NRN1, RHOT1P1, CNIH2, NCR3LG1, H3-3A, TLX2,
SDE2, GUSBP12, BNIP3P30, EXOC8, TGFBR3L, ACY3, KIF5A, FDFT1, PLA2G3, GTF2IP4, EZHIP, IGHVII-78-1, PANX3, HNF1A, RBM8A, PEX5, GLUD1, RSL24D1P3, ALDH9A1, GABRB2, SNAP47, RP11-402P6.9, DHX9, ICAM5, DNAJC22,
FOXO1B, AJM1, STBD1, TDRD9, RPAP3, PYM1, NEK7, EIF4B, TOB1, MUC13, RNASEH1P2, USP5, SPEF1, RP11-71B7.1, IGHVIII-38-1, NAP1L3, PAN2, FRG1DP, SOCS2P2, TJP3, UBE2K, PTGER4P2, CPN1, CMAS, ZBTB11,
RAMP1, ASIP, CS, MSI1, SNAP91, ABCB10, USP32P3, GLTPD2, BLZF1, IMPDH2, JPH1, TMED7-TICAM2, UBALD2, INSIG1, BORCS6, ADGRB1, RPL6, BX842568.1, CDK14, BAG1, IARS2, RBM22P5, CCSAP, SV2A, NUDT21
